Organism: Mus musculus
Source: Alliance of Genome Resources disease annotations
Evidence codes: IEA electronic annotation

Associated genes (1):
- Pax4 (paired box 4): implicated via orthology, IEA based on PAX4 (Hsa)

Disease: maturity-onset diabetes of the young type 9
A maturity-onset diabetes of the young that has material basis in heterozygous mutation in the PAX4 gene on chromosome 7q32.1.
Identifier: DOID:0111107
Synonyms: MODY9
Parent terms: is a maturity-onset diabetes of the young
